Organism: Canis lupus familiaris
Source: Gene Ontology annotations
Aspect: biological process
Evidence codes: IBA biological aspect of ancestor; IEA electronic annotation; ISS sequence or structural similarity

Genes annotated directly (4):
- PPP1CA (protein phosphatase 1 catalytic subunit alpha): involved in, ISS
- NELFA: involved in, IBA; IEA
- NELFCD: involved in, IBA; IEA
- NELFB: involved in, IBA; IEA

Genes annotated directly: involved in, IEA (5):
NELFE, PARP1, PPP1R10, RECQL5, RNF168

GO term: negative regulation of transcription elongation by RNA polymerase II
Any process that stops, prevents, or reduces the frequency, rate or extent of transcription elongation, the extension of an RNA molecule after transcription initiation and promoter clearance by the addition of ribonucleotides, catalyzed by RNA polymerase II.
Identifier: GO:0034244
Synonyms: negative regulation of RNA elongation from RNA polymerase II promoter; negative regulation of transcription elongation from RNA polymerase II promoter
Parent terms: is a negative regulation of DNA-templated transcription, elongation; is a regulation of transcription elongation by RNA polymerase II
Regulates: negatively regulates transcription elongation by RNA polymerase II
